Set: severe acute respiratory syndrome
Species: Homo sapiens
Database: Harmonizome dataset DISEASES Text-mining Gene-Disease Association Evidence Scores
Description: A viral infectious disease that results_in infection located_in respiratory tract, has_material_basis_in SARS coronavirus (SARS-CoV), which is transmitted_by droplet spread of respiratory secretions, transmitted_by ingestion of contaminated food, or transmitted_by fomites. The infection has_symptom fever, has_symptom headache, has_symptom body aches, has_symptom dry cough, and has_symptom hypoxia. (Human Disease Ontology, DOID_2945)
Set type: disease
Association: gene-disease associations from automated text-mining of biomedical literature
Measurement: association by text-mining

Genes (181):
CDSN, ACE2, SH2D3C, PLP2, SH2D3A, CLEC4M, CTRL, CXCL10, FBXO17, TMPRSS11A, CD209, IRF3, SENP6, CDK2AP1, BATF2, RPS19BP1, CD4, ATF6B, PPIH, IFNA1, FGL2, STAT1, CAPN7, TMPRSS11E, CTSL,
OTUB1, SP8, USP33, TRAF3, PI4KB, CXCL9, PPP1CA, MAVS, GOT1, TMPRSS2, KRT39, FKBP1C, CD68, MID2, GOT2, FKBP1B, CCL2, HRC, CRP, FAIM, EDEM1, IFNB1, IGHV3-30, ANPEP, MX1,
IFIT1, ADAM17, RIGI, TNF, CCL3, CD79A, RPS6KA2, CWC15, ICAM3, ERVW-1, NFIL3, PSMA5, PPIA, USP5, OR6B2, ATF6, GAS2, CYP4F3, CCL5, UCHL3, ADH6, SARS1, TMPRSS11D, CKLF, HLA-A,
HSP90B1, SRPK1, ACE, THAP3, ISG15, FURIN, OS9, IFNAR2, PCBP2, USP14, HLA-C, CLTRN, MIR98, TSPO, SERPINA5, TMPRSS13, UBE2H, CXCL8, DDX19B, SIM1, ATF5, CASP6, SLC6A19, TANK, UBA1,
ALB, RNASEL, ATP6AP1, IRF7, ALDH1A2, GUK1, CCR7, SAA2, TCEA1, ERN1, FOXJ1, CEACAM1, MICOS13, GBP1, DPP4, EIF2S1, CD86, TGFB1, EIF2AK4, MLYCD, RNH1, F3, C1QB, EPS15, CASP5,
CASP3, PDS5B, CYP4F2, RGMB, ATG5, SIM2, PER1, IL6, RPS6KA3, ARF1, CFAP74, FCGR2A, THEM5, OAS1, AKR7A2, CAND2, ACRV1, FBL, TXNDC9, STING1, EIF2AK3, COL2A1, LAMP1, PROS1, FANCB,
DEDD, IFNL1, RPS6KA1, PDIA3, OSTC, MSR1, SZRD1, PPIB, ADH5, SEPTIN4, MAPKAPK2, EEA1, CD3D, FBLL1, IL12RB1, IL1B, CALM3, BAG3, CALM2, GSTA3, NPEPPS, MASP2, TNFRSF25, GSTA2, GSTA4,
CALM1, GSTA1, IL4, CALR, ISG20, ARSB
